Phenotype: abnormal kidney lobule morphology
Species: Mus musculus
Database: Mouse Genome Informatics, Mammalian Phenotype annotations of single-gene genotypes
Description: any structural anomaly of the portion of a renal lobe consisting of nephrons grouped around a single medullary ray and draining into a single collecting duct; human kidneys have multilobular, multipapillary architecture while mice and rats have unilobular, unipapillary kidneys
Identifier: MP:0011382
Synonyms: abnormal cortical lobule morphology; abnormal renal lobule morphology
Parent terms: is a abnormal kidney morphology

Genes whose perturbation gives this phenotype (1):
- Pax2 (paired box 2): Pax2<tm1Gdr>/Pax2<tm1Gdr> PMID:22410172
